Organism: Rattus norvegicus
Source: Gene Ontology annotations
Aspect: molecular function
Evidence codes: IBA biological aspect of ancestor; ISO sequence orthology

Genes annotated directly (1):
- Ghrh: enables, IBA; ISO

GO term: growth hormone-releasing hormone receptor binding
Binding to a growth hormone-releasing hormone receptor.
Identifier: GO:0031770
Parent terms: is a neuropeptide receptor binding
